sec
Homo sapiens, Harmonizome dataset GeneRIF Biological Term Annotations

Set type: biological term
Association: gene-biological term associations from literature-supported statements describing functions of genes
Measurement: association by literature curation

Genes (9):
- PTTG1 (PTTG1 regulator of sister chromatid separation, securin)
- DIO2 (iodothyronine deiodinase 2)
- CDK9 (cyclin dependent kinase 9)
- ELL (elongation factor for RNA polymerase II)
- DIO3 (iodothyronine deiodinase 3)
- POLR2A (RNA polymerase II subunit A)
- EEFSEC (eukaryotic elongation factor, selenocysteine-tRNA specific)
- KMT2A (lysine methyltransferase 2A)
- SECISBP2 (SECIS binding protein 2)
